# D-glucuronate transmembrane transporter activity

Organism: Macaca mulatta
Source: Gene Ontology annotations
Aspect: molecular function
Evidence codes: IEA electronic annotation

Enables the transfer of D-glucuronate, the D-enantiomer of glucuronate, from one side of a membrane to the other.

Genes annotated directly (1):
- SLC17A5 (solute carrier family 17 member 5): enables, IEA

Identifier: GO:0042880
Parent terms: is a glucuronate transmembrane transporter activity
